Organism: Homo sapiens
Source: Harmonizome dataset CTD Gene-Chemical Interactions
Set type: chemical
Association: gene-chemical associations by manual literature curation
Measurement: association by literature curation

Genes (7):
- AKT1 (AKT serine/threonine kinase 1)
- CDKN1A (cyclin dependent kinase inhibitor 1A)
- PLCG1 (phospholipase C gamma 1)
- PRKAA1 (protein kinase AMP-activated catalytic subunit alpha 1)
- SLC22A2 (solute carrier family 22 member 2)
- SLC22A4 (solute carrier family 22 member 4)
- UGDH (UDP-glucose 6-dehydrogenase)

Gene set: Phenformin
Link: http://ctdbase.org/detail.go?type=chem&acc=D010629
